Organism: Homo sapiens
Source: Harmonizome dataset HMDB Metabolites of Enzymes
Set type: metabolite
Association: protein-metabolite associations by manual literature curation
Measurement: association by literature curation

Genes (44):
- ATP10B (ATPase phospholipid transporting 10B (putative))
- PLSCR5 (phospholipid scramblase family member 5)
- ATP10A (ATPase phospholipid transporting 10A (putative))
- ATP11A (ATPase phospholipid transporting 11A)
- PLA2G1B (phospholipase A2 group IB)
- PLD2 (phospholipase D2)
- ATP8A2 (ATPase phospholipid transporting 8A2)
- ATP8B4 (ATPase phospholipid transporting 8B4 (putative))
- PLA2G2F (phospholipase A2 group IIF)
- PLA2G12A (phospholipase A2 group XIIA)
- PLA2G5 (phospholipase A2 group V)
- ATP10D (ATPase phospholipid transporting 10D (putative))
- PLA2G2D (phospholipase A2 group IID)
- ATP8B3 (ATPase phospholipid transporting 8B3)
- SGMS1 (sphingomyelin synthase 1)
- LRAT (lecithin retinol acyltransferase)
- PLA2G10 (phospholipase A2 group X)
- ATP8B1 (ATPase phospholipid transporting 8B1)
- PLD3 (phospholipase D family member 3)
- PLA2G4A (phospholipase A2 group IVA)
- PLTP (phospholipid transfer protein)
- LPCAT3 (lysophosphatidylcholine acyltransferase 3)
- LCAT (lecithin-cholesterol acyltransferase)
- LPCAT1 (lysophosphatidylcholine acyltransferase 1)
- ATP9A (ATPase phospholipid transporting 9A)
- PCTP (phosphatidylcholine transfer protein)
- PLSCR4 (phospholipid scramblase 4)
- PLSCR1 (phospholipid scramblase 1)
- PLA2G2E (phospholipase A2 group IIE)
- PLSCR2 (phospholipid scramblase 2)
- SGMS2 (sphingomyelin synthase 2)
- PLA2G3 (phospholipase A2 group III)
- ATP8A1 (ATPase phospholipid transporting 8A1)
- CHPT1 (choline phosphotransferase 1)
- LPCAT2 (lysophosphatidylcholine acyltransferase 2)
- PLD4 (phospholipase D family member 4)
- ATP11B (ATPase phospholipid transporting 11B (putative))
- PLSCR3 (phospholipid scramblase 3)
- PLD1 (phospholipase D1)
- PLA2G2A (phospholipase A2 group IIA)
- ATP8B2 (ATPase phospholipid transporting 8B2)
- CEPT1 (choline/ethanolamine phosphotransferase 1)
- PLA2G2C (phospholipase A2 group IIC)
- ATP11C (ATPase phospholipid transporting 11C (ATP11C blood group))

Gene set: PC(dm18:1(11Z)/dm18:1(11Z))
Link: http://www.hmdb.ca/metabolites/HMDB11300
